Transcription factor: TCF12 (transcription factor 12)
Species: Homo sapiens
Database: ChEA3 tissue library, liver
Content: genes co-expressed with the factor in samples of this tissue

Co-expressed genes (300):
CAPRIN1, TRIP12, MATR3, KLHL9, PAFAH1B1, KIDINS220, DPP8, CAND1, ZMYM4, CLTC, ATP7A, TP53BP1, REST, CSDE1, SMARCAD1, EPG5, SMARCA5, ACAP2, UBXN7, AKAP11, PYGO1, MIB1, ZZZ3, POLR2M, DYNC2H1,
TOP2B, AP3B1, SLK, RLIM, AQR, RP11-382A20.3, UBR5, SCAF8, ZFR, KDM3B, PCNX4, TNKS, PDCD6IP, USP34, SLF2, ZNF106, SPIN1, NF1, EXOC1, SKIC3, TASOR2, KIF5B, DDHD2, BBX, TASOR,
FOCAD, SPRED1, AP4E1, XPO4, RASA1, APC, SLC39A10, RALGAPB, BTBD7, FBXO30, SMCHD1, TNKS2, IREB2, MAP3K7, HECTD2, DDX6, FKTN, ASCC3, RBM12, QSER1, COPB1, STRN, WAC, PDS5A, GTF3C4,
DHX15, WDR47, DENND4C, DPY19L3, TNPO1, RANBP2, UBR1, POLR2B, PRKD3, VPS13C, VPS35, KDM5B, RABGAP1, ZNF518B, SLC4A7, AP2B1, ADAM10, BTBD1, IARS1, MGA, RP11-317B17.4, CPSF2, SACS, WDFY3, KIAA0753,
ADAM17, DSTYK, CKAP5, BCAT1, IPO5, PRR14L, SP3, LARS1, CEP97, ZNF12, MFAP3, SNAPC3, CBL, MTREX, NUP58, KDM5A, NSD3, RABEP1, DNAJC13, RB1, NSD1, DHX9, CNOT6, CBX5, NSMAF,
SYNCRIP, TBC1D5, ATM, FUBP1, GAPVD1, NEO1, SECISBP2L, CLASP2, RAB23, DOCK7, ZNF521, HIPK1, RP11-598P20.3, BCLAF1, ZNF207, PLCB4, NCBP1, HACE1, RELCH, PPP1R12A, PCDH18, CEP192, AKAP10, SETX, AHCTF1,
USP9X, DOCK1, CAMSAP2, APPBP2, EPRS1, XPOT, WDR26, CEP170, HAUS6, HEATR1, RASSF8, ZNF146, RNF111, YME1L1, SEPTIN2, COPS2, ARHGAP21, EIF4G3, FEM1B, DNM1L, FAR1, FER, DICER1, DCAF16, BMPR2,
LNPEP, MKLN1, BNC2, TEX10, CLIC4, EXOC5, PBRM1, RBFOX2, DDX17, COG5, ZFP91, RNF169, RC3H2, STXBP5, DZIP1, FAM13B, CNOT1, PTAR1, RFX7, APAF1, KLHL11, NCOA3, ERBIN, CPSF6, PIK3C3,
SCAF11, NAA15, MED13L, LATS1, SENP6, ZNF407, SMAD5, CCDC14, PHIP, ECPAS, MED23, RYK, EIF4G2, MTX3, SLC30A9, USP25, KATNAL1, EEIG2, SETD2, DHX40, VIRMA, RGS17, DNAJC18, TANC1, G3BP2,
PPP3CB, NUP133, TPR, ZFC3H1, ADNP2, ZNF286A, PIKFYVE, PDS5B, EXOC4, ITGB1, CDC42BPA, SPG11, ZNF236, ZNF148, TTC3, DMXL1, RIC1, ARFGEF1, ZDHHC21, XPO1, GLS, MTMR9, ANKIB1, SPTLC2, ZNF678,
BBS7, CYBRD1, PCDHGB7, XRN2, GPATCH2L, STAG1, BIRC6, RIF1, GNB4, FRYL, SNX13, CDK15, TMEM237, PARP4, RAVER2, EXOC6B, CCDC136, NUDT11, CAB39, VPS41, USP37, LUZP1, ARID2, OGA, RLF,
EIF4B, LCOR, THAP12, GSK3B, MAP1B, KIRREL1, ICE2, RAB3GAP1, CTBP2, LTN1, PKD2, HYCC1, CEP85L, VEZT, DDR2, TSPYL3, CC2D2A, GDF11, USP32, ALMS1, PICALM, PRKCI, INTS2, EFCAB7, BTRC
